microRNA set: UCAUCUG
Species: Homo sapiens
Database: miEAA, miRBase Seed family mature

microRNAs (1):
hsa-miR-452-3p
